class II DNA-(apurinic or apyrimidinic site) endonuclease activity
Mus musculus, Gene Ontology annotations

Catalysis of the hydrolysis of ester linkages immediately 5' to an apurinic/apyrimidinic (AP; also called abasic) site within a deoxyribonucleic acid molecule by creating internal breaks, generating a single-strand break with 5'-deoxyribose phosphate and 3'-hydroxyl ends.

Identifier: GO:0052720
Synonyms: class II DNA-(apurinic or apyrimidinic site) lyase activity
Parent terms: is a DNA-(apurinic or apyrimidinic site) endonuclease activity; is a DNA endonuclease activity, producing 5'-phosphomonoesters
Aspect: molecular function
Evidence codes: IEA electronic annotation; ISO sequence orthology; ISS sequence or structural similarity

Genes annotated directly (1):
- Apex1 (apurinic/apyrimidinic endonuclease 1): enables, ISS; IEA; ISO
